Organism: Homo sapiens
Source: miEAA, GO Annotations indirect mature

microRNAs (1):
- hsa-miR-34a-5p

microRNA set: (R)-2-hydroxyglutarate dehydrogenase activity (GO:0051990)
